# autosomal recessive congenital ichthyosis 6

Organism: Homo sapiens
Source: Rat Genome Database disease ontology annotations
Evidence codes: IAGP association of genotype and phenotype

An autosomal recessive congenital ichthyosis characterized by generalized ichthyosis, hyperkeratosis, parakeratosis and moderate acanthosis that has material basis in homozygous or compound heterozygous mutation in the NIPAL4 gene on chromosome 5q33.

Genes annotated directly (1):
- NIPAL4 (NIPA like domain containing 4): IAGP from ClinVar; IAGP from OMIM; IAGP from ClinVar PMID:15317751; 6 more

Identifier: DOID:0060715
Synonyms: ARCI6; autosomal recessive congenital ichthyosis, NIPAL4-related; ichthyosis, NIPAL4-related; NIPAL4-RELATED CONDITION; NIPAL4-RELATED DISORDERS
Parent terms: is a autosomal recessive congenital ichthyosis
